# lytic vacuole membrane (GO:0098852)

Organism: Saccharomyces cerevisiae
Source: YeastEnrichr library GO Cellular Component 2018
Set type: genes annotated to a Gene Ontology cellular component

Genes (219):
MSB3, ATX2, YML018C, YNL115C, VPS60, VPH1, VPS34, YPT52, FTH1, KTR1, PPN1, COT1, VMA1, FET5, CDC55, FRE6, MNR2, ICY1, VAC14, VPS35, VPS33, BPH1, VPS3, FRE8, ENV7,
VPS38, YNL234W, VBA1, KTR3, YJR124C, TEF2, NFT1, AKR2, VAM10, UGA4, FAT1, SUR1, SMA2, ATG8, PEP3, YVC1, YPT10, TMS1, SCH9, VAC7, GTR1, PMC1, VAM3, VPS62, PFF1,
SEC17, SSA1, CBP3, RSN1, VBA3, DAP2, VMA8, BSD2, MYO2, YOL075C, VAM6, RHO1, TPO2, SSO1, FMP42, VMA7, FUN26, ERV2, VHC1, VPS73, VPS16, YLR297W, YGL114W, PHS1, YPT7,
RHO5, SNA4, VMA13, VMA6, NHX1, DIP5, VPS30, PFA3, EMP70, VPS68, SNA3, AVT5, VMA10, NYV1, CTR2, CSC1, VAC17, VNX1, ATG21, YDC1, LSB6, PER1, YLR179C, VMA5, CVM1,
AVT1, GTR2, YCK3, ITR1, VTC2, YPF1, SYG1, VMA9, YDL199C, YCR023C, GMC1, VTC4, TFS1, AVT3, AIT1, VMA2, INP54, SCP160, YKR104W, UIP3, SEC24, VAC8, SLM4, VBA2, ZRC1,
TEF1, VOA1, SDH2, EGO2, HSV2, AVT6, KOG1, MTC5, VMA4, VTC1, VAM7, PHO8, SFH5, VPS15, PHO91, PEP8, PEP5, YCX1, ADP1, TCO89, KRE2, MEH1, AVT7, STE6, VVS1,
OPY2, RCR2, KTD1, HES1, VMA11, YPQ2, YBT1, AFG3, YPQ1, CDC42, AVT4, TOR1, VTC5, STV1, BPT1, MON1, VCX1, MCH1, YNR061C, EMP47, FCY2, YJL163C, IML1, ATG18, IVY1,
PEP12, TPO1, ATG14, SNX3, MAM3, VPS1, AGP2, VTC3, RMD1, VBA4, TMN2, ZRT3, PIN2, EGH1, SMF3, MNT2, COS1, TPO4, TAG1, VPS41, NCR1, CIN10, VMR1, YLR001C, SSA2,
FIG4, MCH4, AMS1, TPO3, GDT1, PMP2, FAB1, YPL162C, FEN2, SNA2, MIC27, YPK9, TOR2, VTI1, DPP1, COS4, CCC1, YCF1, PIB1
